# humoral immune response mediated by circulating immunoglobulin (GO:0002455)

Organism: Mus musculus
Source: miEAA, GO Annotations indirect mature

microRNAs (2):
mmu-miR-301b-3p, mmu-miR-541-5p
